Organism: Mus musculus (genes given as human orthologs)
Source: Harmonizome dataset MPO Gene-Phenotype Associations
Set type: phenotype
Association: gene-phenotype associations from phenotyping studies of knockout mice
Measurement: association by various assays depending on phenotype

Genes (7):
- CDH23 (cadherin related 23)
- CELSR1 (cadherin EGF LAG seven-pass G-type receptor 1)
- MYO6 (myosin VI)
- PCDH15 (protocadherin related 15)
- PDZD7 (PDZ domain containing 7)
- PTK7 (protein tyrosine kinase 7 (inactive))
- USH1G (USH1 protein network component sans)

Gene list: abnormal outer hair cell kinocilium morphology
any structural anomaly of the nonmotile primary cilium that is found at the apical surface of outer hair cells (Mammalian Phenotype Ontology, MP_0011062)
Link: http://www.informatics.jax.org/searches/Phat.cgi?id=MP:0011062
